Organism: Homo sapiens
Source: miEAA, GO Annotations indirect mature

microRNAs (23):
- hsa-miR-122-5p
- hsa-miR-675-5p
- hsa-miR-146a-5p
- hsa-miR-590-5p
- hsa-miR-29b-3p
- hsa-miR-422a
- hsa-miR-633
- hsa-miR-93-5p
- hsa-miR-663a
- hsa-miR-17-5p
- hsa-miR-15b-5p
- hsa-miR-24-3p
- hsa-miR-744-5p
- hsa-miR-21-5p
- hsa-miR-324-3p
- hsa-miR-574-3p
- hsa-miR-130a-3p
- hsa-miR-144-3p
- hsa-miR-19b-3p
- hsa-miR-211-5p
- hsa-miR-185-5p
- hsa-miR-29b-1-5p
- hsa-miR-106a-5p

microRNA set: negative regulation of natural killer cell mediated cytotoxicity directed against tumor cell target (GO:0002859)
